# positive regulation of Wnt protein secretion

Organism: Macaca mulatta
Source: Gene Ontology annotations
Aspect: biological process
Evidence codes: IBA biological aspect of ancestor; IEA electronic annotation

Any process that activates or increases the frequency, rate or extent of the controlled release of a Wnt protein from a cell.

Genes annotated directly (3):
- PTPN23 (protein tyrosine phosphatase non-receptor type 23): involved in, IEA
- TMEM181 (transmembrane protein 181): involved in, IBA
- WLS (Wnt ligand secretion mediator): involved in, IEA

Identifier: GO:0061357
Parent terms: is a positive regulation of cell communication; is a positive regulation of signaling; is a positive regulation of protein secretion; is a regulation of Wnt protein secretion
Regulates: positively regulates Wnt protein secretion
